# regulation of synaptic plasticity by receptor localization to synapse

Organism: Macaca mulatta
Source: Gene Ontology annotations
Aspect: biological process
Evidence codes: IBA biological aspect of ancestor

Any process that modulates synaptic plasticity, the ability of synapses to change as circumstances require, via receptor localization to the synapse, the junction between a nerve fiber of one neuron and another neuron or muscle fiber or glial cell. Processes may include receptor transport to, and/or maintenance at, the synapse.

Genes annotated directly (1):
- ANKS1B (ankyrin repeat and sterile alpha motif domain containing 1B): involved in, IBA

Identifier: GO:1900383
Synonyms: regulation of synaptic plasticity by receptor localisation to synapse
Parent terms: is a receptor localization to synapse
